# bradykinin catabolic process

Organism: Mus musculus
Source: Gene Ontology annotations
Aspect: biological process
Evidence codes: IEA electronic annotation; ISO sequence orthology; ISS sequence or structural similarity

The chemical reactions and pathways resulting in the breakdown of the peptide bradykinin.

Genes annotated directly (7):
- Ace (angiotensin I converting enzyme): involved in, ISS; ISO; IEA
- Cpn1 (carboxypeptidase N, polypeptide 1): involved in, ISO; IEA
- Ctsh (cathepsin H): involved in, ISS; IEA; ISO
- Ece1 (endothelin converting enzyme 1): involved in, IEA; ISO
- Ide (insulin degrading enzyme): involved in, ISS; ISO
- Mme (membrane metallo endopeptidase): involved in, ISS; IEA; ISO
- Xpnpep1 (X-prolyl aminopeptidase (aminopeptidase P) 1, soluble): involved in, ISS; IEA; ISO

Identifier: GO:0010815
Parent terms: is a catabolic process
